Organism: Mus musculus
Source: Mouse Genome Informatics, Mammalian Phenotype annotations of single-gene genotypes

Genes whose perturbation gives this phenotype (2):
- Grem2 (gremlin 2, DAN family BMP antagonist): Grem2<em1Stpg>/Grem2<em1Stpg> PMID:34333627
- Lepr (leptin receptor): Lepr<db-2J>/Lepr<db-2J> PMID:378276

Further genes annotated to more specific terms (30):
- Abhd2 (abhydrolase domain containing 2)
- Adcyap1r1 (adenylate cyclase activating polypeptide 1 receptor 1)
- Agpat1 (1-acylglycerol-3-phosphate O-acyltransferase 1)
- Akr1c18 (aldo-keto reductase family 1, member C18)
- Bmi1 (Bmi1 proto-oncogene, polycomb ring finger)
- Bmpr1b (bone morphogenetic protein receptor, type 1B)
- Cbs (cystathionine beta-synthase)
- Csf1r (colony stimulating factor 1 receptor)
- Csf2 (colony stimulating factor 2 (granulocyte-macrophage))
- Drd2 (dopamine receptor D2)
- Fshr (follicle stimulating hormone receptor)
- Ghr (growth hormone receptor)
- Gnrh1 (gonadotropin releasing hormone 1)
- Hoxa5 (homeobox A5)
- Il2rg (interleukin 2 receptor, gamma chain)
- Kdm3b (KDM3B lysine (K)-specific demethylase 3B)
- Lep (leptin)
- Mirc33
- Nhlh2 (nescient helix loop helix 2)
- Nos2 (nitric oxide synthase 2, inducible)
- Nos3 (nitric oxide synthase 3, endothelial cell)
- Nr2c2 (nuclear receptor subfamily 2, group C, member 2)
- Nr2f2 (nuclear receptor subfamily 2, group F, member 2)
- Nsmf (NMDA receptor synaptonuclear signaling and neuronal migration factor)
- Scd1 (stearoyl-Coenzyme A desaturase 1)
- Tac2 (tachykinin 2)
- Tacr3 (tachykinin receptor 3)
- Tnfaip3 (tumor necrosis factor, alpha-induced protein 3)
- Ube2q1 (ubiquitin-conjugating enzyme E2Q family member 1)
- Uchl1 (ubiquitin carboxy-terminal hydrolase L1)

Phenotype: abnormal diestrus
any anomaly or aberrant timing of the last phase of the estrous cycle, during which unfertilized eggs are eliminated, the vagina and vulva are at a minimum size, and new follicles begin to undergo a rapid growth for the next ovulation; if pregnancy does not occur, the metestrous phase is ultimately followed by the diestrous phase
Identifier: MP:0009010
Synonyms: abnormal diestrous; abnormal diestrous phase; abnormal dioestrous
Parent terms: is a abnormal estrous cycle
Child terms with annotated genes: prolonged diestrus (27); short diestrus (4)
